abnormal craniofacial region morphology
Xenopus tropicalis, Xenbase phenotype annotations

Any unspecified morphological anomaly of the craniofacial region, such as, for example, abnormal shape or colour.

Identifier: XPO:0102734
Synonyms: abnormal morphology of craniofacial region

Genes whose perturbation gives this phenotype (1):
- ctnnd1 (catenin delta 1): CRISPR PMID:32196547
